Organism: Mus musculus
Source: Gene Ontology annotations
Aspect: biological process
Evidence codes: IMP mutant phenotype

Genes annotated directly (2):
- Ces1d (carboxylesterase 1D): acts upstream of or within, IMP (occurs in brown fat; occurs in lipid droplet) PMID:30862682; IMP (occurs in white fat; occurs in lipid droplet) PMID:30862682; IMP PMID:30862682
- Bscl2 (BSCL2 lipid droplet biogenesis associated, seipin): acts upstream of or within, IMP PMID:24622797

GO term: cytosolic lipolysis
The chemical reactions and pathways resulting in the breakdown of lipid droplets and hydrolysis of stored triglycerides occurring through the orchestrated activation of cytosolic lipases.
Identifier: GO:0061725
Parent terms: is a lipid catabolic process
